# anterior amygdaloid area

Organism: Homo sapiens
Source: Harmonizome dataset Allen Brain Atlas Prenatal Human Brain Tissue Gene Expression Profiles
Set type: tissue
Association: gene-tissue associations by differential expression of gene across tissues
Measurement: gene expression by microarray

High expression (1604):
LIM2, RXFP4, PRKRIP1, LOC100287704, KRTAP4-5, CTF1, DGKQ, ZNF768, CHD5, TSPAN17, TAF6, ICOS, MBLAC1, EXOC3L1, PTGFRN, ITPKC, TFR2, KRTAP19-5, PCSK4, ARHGAP23, ZNF703, ALDH3A1, RTP5, LY6G6C, POM121C,
POPDC2, ATP13A5, PRR7, CNR2, S100A5, TPK1, SCARF2, SDS, EGR3, BOLA1, RPSAP9, RHOF, KCNB1, HBQ1, SST, LRRC73, ZMYND19, TMEM268, ATP6V1G2, NOD2, ACOT4, C6, PRSS2, MIR7-3HG, CYTH3,
RPP25, LORICRIN, CABLES1, RBM22, CENPVL1, NMB, SNHG20, EPHA10, LOC100130856, GDPGP1, ABCC2, SLC32A1, TMEM160, TMEM145, ACOT2, MROH3P, ENTPD4, ATP5MC1, TMEM91, TLCD4, GLYATL3, LINC00029, EXOC6B, MRPS26, MOSMO,
CPT1C, FAM24B, PHKG2, NRDE2, GAMT, GPR62, EHBP1L1, MTNR1A, PCNX3, LGALS7, CYTH1, WFDC5, SYT10, LINC02909, ECE2, GPR61, TMCC1, PRSS22, ODAD1, CYP2F1, CALM3, LRRC47, WNT8B, RAMP2-AS1, LRRC56,
RPSAP15, LCMT2, IFNLR1, PPP2R2C, HAR1A, MXD1, SCGB1D4, LCE3A, NPRL2, UBXN11, BDH1, HAS1, NANOGNB, SIX3, GSTM3, L2HGDH, MATK, GDA, GPR176, CHRNB2, EFNB3, POLR2I, PRSS42P, RPS2P32, LHX8,
MSANTD1, RAB24, PHLDA3, TMEM205, PLA2G4C, TMEM147, GRP, TCHP, ATG9B, HLA-DQB1, SNORC, SPRYD4, ASIC4, SQSTM1, ART5, TMEM272, XYLT1, LOC728637, ZNF774, C5orf58, CAPN13, LOC148430, CGREF1, LOC401052, APRG1,
PDXK, SLC6A9, FZR1, PRRT2, GSTT2, RASAL1, NMBR, SDC3, PLAC8L1, ZCCHC12, SV2A, ERG28, ABHD14A, ZP1, ETV2, FN3K, LRRC61, LAMB3, ST6GALNAC6, MTHFR, RAB26, LHX6, GPR162, MRPS24, PNCK,
GABRA4, ARMCX2, SHISA5, KCTD21, FAM131A, NAT8B, CD70, NANOS1, LITATS1, RAB35, C2orf80, CHCHD6, BLCAP, HIP1, RIN1, SLC41A3, DDN, SMIM29, MAJIN, LINC02076, HSD11B1L, HSPG2, MAD1L1, JAKMIP3, HCN3,
A4GNT, POLR2J2, NAT14, SMARCD3, LINC01346, PLCB2, SGSM2, RETREG2, MESP1, POLR2E, SRD5A1, NOL12, DHDH, MICOS13, RPSAP52, SLC25A42, SEPTIN9, CFC1, ZC3H12D, SMKR1, FASTK, LOC100507530, TRAPPC2L, METTL26, MICAL3,
LPIN2, PACSIN1, EID2B, KCTD17, COQ7, LIN7B, LINC00623, C19orf73, UQCR10, SERTM1, AOC4P, EPN2, C8G, DBNDD2, SLC25A27, SMAD5-AS1, MFSD12, GSG1, CRYBA4, TIMM17B, ZNF146, SSBP4, OR8A1, STK32C, PEX39,
TPST1, C2CD4D, NPFFR2, GABRA2, LHFPL3, TMEM59L, CX3CL1, TPRG1L, NXT2, LMTK1, CHMP1A, DUSP26, COQ5, MYOZ1, AHRR, KCNA5, TMEM184C, ANKRD39, SLC25A41, CLPP, ETNK2, NIPAL3, FBXL22, LINC00632, MEG3,
LGALS7B, HTR1E, ANO3, SUOX, FTL, GIT2, AP2S1, LOC642441, PRSS3P2, GCNT3, SNHG17, REPS2, LOC151174, FEZF1, GLRA3, TIAM1, VAV1, NDUFA11, TUB, ARHGAP8, LRATD1, RGS9BP, LINC01106, FTH1P20, EIPR1,
XCL2, TMEM266, MYO18A, MORN4, NFRKB, SLC25A23, CRYBG2, RD3, TLE2, CHN1, KCNK5, RADX, MANBAL, CLEC4D, MT3, EFNA2, PJA1, TGM5, MST1R, ZNF731P, DNASE2B, DNAJC5G, MID2, ABCG5, STK16,
IDS, NDUFB7, LOC441204, ANKRD13B, CAMK1, ARL16, TESK1, DNM1P35, RNF7, B4GALT2, DIRAS3, PRSS3, THAP4, SLC68A1, LRFN3, RAPGEF4, DEAF1, ABHD8, GRIN2B, BSCL2, KLHL31, ASPHD1, C22orf39, CYP26B1, FCHO1,
NEURL1, PABPC1L2B, LOC400684, TIRAP, ATG9A, PCDHAC2, OCM2, U2AF1L4, LOC51145, KCNQ4, TDRD12, SLC16A8, SPSB2, LOC375196, CMTM1, PRSS1, TMEM127, SERP2, LOC100287525, NDUFA13, TNMD, IGHMBP2, USP11, ARHGEF4, AGBL5,
CPLX4, DNAJC27, RBP4, YJEFN3, NPB, PAK6, MOV10L1, TRIM7, ZSCAN12, RASGRP2, HMGN3-AS1, ADAMTSL5, ABHD17B, ITLN2, NENF, CRISP2, CAMTA2, SYTL5, ASB11, F12, SNHG32, CIDEC, DUSP3, CHCHD1, MMP17,
PDZD4, IFT27, CACNA1G, CFB, GMNC, TRIO, SLC8A3, RFX1, TUSC2, CYP4X1, GAD1, ZNF793, LOC729732, STARD6, CORT, SRF, DGCR6, IL5RA, PTH, ESR1, CIDECP1, TENM1, DEFB136, STEAP1, MMP23A,
MDH1B, CTXN2, HAS2, WNT6, ATP6V1F, DGCR6L, DNAJB2, DNLZ, IZUMO1, PPM1M, SNHG14, XCL1, ENHO, MYLK3, FGF14, NAXD, GSTA1, NUPR2, SAMD3, TSPOAP1, NOVA2, SLC5A12, PPP1R11, ZNF554, SOWAHA,
NNAT, HAGHL, SELENOM, MT1H, PPIL1, RIIAD1, PABPC1P2, ABHD17AP4, SNU13, ZNF576, PKIG, AGBL3, IMP4, ZYG11A, VWC2L, ERICH6, GUCA1A, NINJ2, PPID, ABHD17A, SFRP5, SCML4, ZFAND2A, HCG4, KLF14,
VSIG8, MIF, MYDGF, TNNT1, RNASEK, PNMA8B, SLC39A3, NFATC2IP, CHAC1, GCHFR, CFAP74, EPDR1, ORM1, BBC3, SCN5A, PARP6, RGS13, LCTL, NDUFV1, LKAAEAR1, DGKE, ADCK2, JTB, CTCFL, NRXN2,
MT1E, SPACA9, MBLAC2, GOLT1A, ATP1B1, C9orf43, MADCAM1, DPY19L2P4, SPRN, ARF3, OMG, FBXW5, SLC24A4, PCDH11Y, TRIM49B, DHRS13, MON1A, CLEC4G, SARDH, LINC00937, CPNE2, MRPS35, SPATA19, ZFYVE1, CFD,
POR, SLC6A1, LOC401913, LRRC75A, ZNHIT1, HPCA, PTPRN2, COX7A1, IL10RA, SLC22A1, ADGRA1, GFPT2, R3HCC1, NKRF, STK35, NCR3, H1-9P, LOC644189, RASGEF1A, MBOAT7, AGAP3, SSU72, LGALS14, CELF4, LINC00421,
GJC3, ZDHHC11, RCAN3, SPIDR, DPCD, ARL2, MFGE8, B9D1, TMEM121, DNAH3, COA3, MYL6B, NUDT2, BEX3, P4HTM, INAFM1, NPPB, RADIL, NTRK1, CPN1, RASGRF1, GNG4, NEU4, FAM222A, CALHM6,
ZNF317, CAMKMT, SYT3, UBE2D4, MLLT1, WNT10A, ATP6V0A1, RIMS4, CPNE5, DDX54, LOC100132240, PRCD, DPYSL2, HPCAL4, CSPG5, HTR5A, CAMK2N1, PRORSD1P, UCN, TPD52L1, SHKBP1, CLPTM1L, ALDOA, GRAMD1B, CAMK2A,
C11orf97, DYDC2, CRIPAK, UQCRHL, CELF3, PLSCR5, POLR2L, DGLUCY, ARC, CXCL14, KRT18P65, OPRL1, MAP1LC3A, ARHGDIG, CACNA1C, MRPS2, MYO7B, TRAM2, SOX15, RPL14, PKLR, OR2T8, CGA, CFTR, ZER1,
TRAPPC5, IRAG1-AS1, SYNPR, WFDC1, TMEM74B, BAALC, GCKR, PHEX, SRMS, ITGBL1, LYPD1, CRIP3, SLC24A3, TIGD1, DCDC1, NPY, MCHR2, TSLIG3C, PTPRE, TBL1Y, DDIT3, GAST, TPCN2, CFAP61, NTSR2,
HRK, PRKN, IYD, PKIA, GAD2, FBN3, KSR2, SNAI3, DSTYK, MFF, SPRR2G, LOC150519, DMRT2, ADIPOR1, HBA2, ABHD17AP3, FAM53C, GRM8, APOE, GOLGA6L2, CYB561A3, HTR1F, OLIG1, RAB15, NOP56,
CLC, PHPT1, KCNIP3, TRPC2, FGF20, LINC00626, AARD, MEA1, GSTA2, COX8A, KCTD16, WFDC3, RPLP0, GNG3, TMEM132E, GSTA5, BATF3, MAPK4, DUSP9, CHID1, SDHAF1, BOLL, TDRD10, NRXN3, FAM234B,
NCLN, MYL6, C12orf76, BEST4, TUFT1, CA11, GJD3, RITA1, SNRPN, CUZD1, UQCC1, PRLR, SLC25A28, LINC00615, FBXL21P, CABP2, CLTB, SYCE3, FAM193B, ASIC1, GPR6, NPNT, RGS4, ADRA1B, PPOX,
ATP6V0B, LIX1, FBXL15, UNC119, GNRH1, RIMBP3, NR2F2, DEUP1, CYP1A1, LRPPRC, IDH3A, SLC2A13, SEMA3B, PRR18, GABARAPL2, METTL2B, HCAR3, WNT7A, PRXL2B, ATXN3, OR2W3, KRT18, PGP, MTFMT, KRABD3,
BACE1, KCNN4, AQP11, KCNC3, C10orf95, ABCC3, WFDC2, GTPBP3, WIPI2, CCDC120, FLYWCH2, STUB1, PLD2, SLFNL1, CDH22, TCP10L3, TSBP1, SHFL, SCTR, PYY2, PCDH19, PLPPR4, STKLD1, GNAT1, GPR83,
PILRA, SPINT2, TMEM35A, MAGED4B, ALDH8A1, NRSN2, GABRB1, PRMT8, PIERCE1, ZNF804A, THEM6, ASPHD2, RNF167, KCNQ5, HSPBP1, FLYWCH1, CCDC6, FRMPD1, ZNF575, STMN4, POLR3GL, B3GNT1, LOC100127886, GRID2, AQP7,
KCTD4, CYB5D2, TRO, ZNF133, GUSBP5, LRPAP1, OLIG3, PRRT1, PYHIN1, TIMM13, VIPR1, PPP1R37, BTRC, KCTD13, GDF1, LOC399900, OTP, SLC25A38, ACRV1, EPCIP, FBXO16, MT1M, PDYN, HBA1, LINC00324,
ACBD4, TVP23A, DEFA3, BMERB1, PNOC, PBX3, RNASET2, CD320, KLHDC8A, SLC51B, CRELD2, SEMA4A, MAGEL2, LOC100131289, TMEM25, SLC7A4, NEGR1, PHLDA2, TRIB2, KL, NPY6RP, SPATA20, DEF8, LRRC4B, ARG2,
POMT1, ANGPTL8, MCF2L2, CYP19A1, RAMP1, UNC93B1, FNDC9, LOC100128775, SCG2, SPOCK3, SLC2A3, PAQR9, SH2D3C, GRM4, RPL18, KCTD2, DLX6, LRFN4, PITPNM1, ACAD9, MS4A13, TMEM208, KIF25, RPS19BP1, MRTFB,
FAM229B, MCAT, RPS2, ACOT12, NR2F6, LEFTY1, CCL18, LOC155060, RASAL2, SNHG11, GABBR1, BTBD6, RSPO1, WBP11, PTCHD1, LOC388882, KCNK13, GNG8, PIANP, RPL35, SELENOW, NUDT16L1, TP53TG1, KRT18P55, IFT43,
HDAC11, TMEM52, ANTKMT, APOD, KTN1-AS1, ST8SIA3, RAP1GAP, PCDH1, MARCHF11, AAK1, PPP1R16B, MECR, LRRIQ4, SFTA3, FAAH, PLEKHH2, KRTAP5-5, HAX1, PDE4A, ATP2B3, C2CD2L, L3MBTL1, ZNF213, PAXX, PSMD8,
NDN, LOC645181, RNF31, RASL10B, DLX5, LOC728743, ZDHHC16, DAW1, SLC30A3, FHIP2B, USP35, TPPP, TSHZ2, LGALS16, KDM5C, RAB1B, DCAF12, ICAM5, IL17RB, CHD3, SP140, LGMN, BTN3A1, NME7, TRIM49,
C1QTNF9, DIO3, PASD1, PSD4, SLC35B1, RHOXF2, BBLN, MIER2, SLC9A7, AMBN, EFCAB6, BIK, GALNT17, ANXA9, DOC2GP, ABR, PPM1H, ORAI2, CCK, GUK1, DIRAS2, NEB, CRYBB2P1, RNF128, FAAP20,
PCDHGB5, PMS2P9, NMUR1, AP2B1, AKIP1, PLEKHA1, KCNA2, LY6H, UBALD1, STAR, GIPC2, ZNF541, APOB, GSTA3, PNPLA6, C2orf15, TSHZ1, IGSF10, PYGM, CAMK2B, ZNF473CR, THRA, TMEM38A, C5orf24, CES5A,
MCRIP1, NBDY, WDR73, PTPN5, IKBKG, TRIM43, CRTC1, FBXO41, ALAD, L3MBTL4, GOLGA7B, CD6, RSPO2, SULT1A2, TSPAN16, DPF1, PRR29, C6orf52, PRDM11, POP7, SLC27A5, CELF6, MGAT3, FAM225A, SURF2,
HCN4, CUTA, RGS14, FARP2, CYB561, PARP8, PIP4K2B, NRN1L, PLAAT1, GARIN5A, HBZ, RABIF, KCNIP1, CRYBB2, CCDC85B, TM7SF2, SMIM10L2A, GFRA2, MRNIP, CARMIL2, UBAP2L, BASP1, CDC42SE2, ZNF579, NETO2,
ZMYND10, NKD2, JADE2, TENT5A, TRIM3, LYPD6B, SEPHS2, ASB12, GALT, PLAAT2, FTH1, BABAM1, PGAM1, ZCCHC18, GABRG1, RPL13, ADARB2, PIGZ, PEX11G, MRPL21, TMEFF2, C19orf44, TRIM29, EXD3, FNDC10,
ZNF862, IL13RA2, BEX5, COMMD9, HOOK2, RYBP, GH2, LRFN1, PTGER1, STAG3L4, TAC3, FGF7P3, ADAM11, SPOCK2, TBL1X, PSTPIP2, SLC66A2, SNAP47, PABPC1L2A, NBAS, GDE1, FIGN, NQO2, CALM2, DNPH1,
MED9, CDHR2, SETD4, MUC3B, LAGE3P1, CYP24A1, ARF5, TBC1D13, ATP5F1D, SNAPC5, CDK20, LBX1, MRPL55, ETFB, FBXL9P, LMOD3, HBB, FHOD1, LGI1, FAM168B, LGALS8-AS1, ST3GAL5, IL17B, ARF1, LOC613038,
SSTR1, TMPRSS6, NXF5, KCNS2, SCN2B, ATG101, SPINDOC, RSPH9, LYG2, DUSP6, SOX13, CHST2, CTNS, RAMP2, NEU3, TMEM191A, NLK, EZHIP, GNAZ, TRIM51EP, CIAO2B, MYOT, TLL2, SH2B1, NAPB,
UBC, NDUFC1, NKX1-2, GRIN2D, ECEL1, NECAB2, LOC653513, LOC100128239, RPL15, SUGT1P3, LOC645166, PIGC, TACR2, RNF10, DIPK1B, B3GAT3, DUSP2, MAPK13, CENPBD2P, KIF17, KRT72, BRMS1L, AMDHD1, SSTR4, ZNF837,
LINC00689, RHOXF2B, NXPH2, MCF2L, NALF2, IL18R1, CCDC106, PCSK1N, PMM1, C3orf18, MGC2889, UBE2Z, UCHL1, LAMP3, RHBDD2, SERTAD4-AS1, PPP1R9A, TMCC3, CDH20, SPDYE3, UCP1, TNNI3, GTPBP2, SAMD14, CERS3,
C12orf75, ESYT3, SRCIN1, KIAA0930, CTXN1, HLA-DQB2, CIMIP5, SPATA6L, ERAS, IFITM10, MT1L, FXYD7, C6orf136, RAB40A, INTS4P2, DENND1C, GAGE6, GRIN3B, PDRG1, FAM182B, KRT28, KANK3, KCNE5, FEM1B, WNT4,
DLK1, NOL4, STOML1, PLD5, ZFYVE28, VSTM2A, MRPS12, PCED1A, IPO4, RAPGEF6, PLPPR3, NECTIN1, UQCRH, NDUFA8, LGALS13, LRRC14, HYAL1, NME5, ANKRD30BP2, MMD, ADAP1, NEBL-AS1, LOC339352, IGFL2, NTS,
RXRG, SMPD2, GTF2H3, LCMT1, B3GNT8, RHOV, SPATS2L, ZNF503, SND1, LOC728485, RPUSD3, ABCA17P, ATP5MF, TMEM191C, PCP4L1, CDIPTOSP, MFAP3L, ZNF662, CACNG2, GNAL, ATCAY, ODF1, KCNF1, STMN1, HCG22,
TIMP4, BOLA3, SCN3B, PTPRM, CPNE7, FGD1, IGF1, HEXIM2, MST1P2, SFI1, CSTPP1, MROH7, ATP6V0C, RGS9, PLPPR2, MTMR8, ARSG, GABRR1, ILDR2, EIF4G2, TMIE, TMEM158, CAMK2D, TMEM132D, SPAG8,
ELFN2, KLHDC9, TSPAN7, CHADL, PRAF2, TTC23L, TMEM139, FNDC8, SPIN2B, PPARGC1B, ACP2, CALN1, CALCR, ZNF648, UPP1, HPS3, INSL5, IQSEC2, GYPB, ASIC3, BTN3A3, FLJ22184, EPHX1, CD5L, NPDC1,
RAB40AL, TTC9B, PCDH20, WDR83OS, C2orf42, NETO1, SCN3A, SYNDIG1L, UBL5, ANKMY1, TRIM51G, UQCRFS1, STARD4, MAP3K5, GABRG2, FUCA1, HBG1, OR6C2, LOC649305, FAM133A, DNAAF19, TSTD1, CFAP90, N4BP2L1, TRIM77,
SMPDL3B, ATP13A2, AHSG, PWARSN, CDH4, KCNIP2, IFT54, PARK7, SH2D5, EIF6, CHCHD10, SUMF2, CENPS, SRSF12, NXF2, ALLC, ATP6V0D1, FGF7P6, NDUFB2-AS1, ZNF771, IL17C, GBA1, IFT22, INSYN1, WSCD2,
NTNG2, GPR26, PNMA6A, TAFA4, NDUFB6, DCDC2, HLA-DRB1, PDXDC2P, FAM9B, EGR4, PIP5K1B, ADPGK, MIDEAS, GALP, IL22RA1, LOC100286946, ABHD12, GAPDH, MOAP1, SLC25A48, COPRS, MAPKAP1, MAGEB1, TMEM229B, NOVA1,
SLC16A14, KCNJ12, RCAN2, SIRPA, POLR3H, EBP, LOC644172, FGF10, CDC42EP2, LRRC10B, HBM, ANO2, CA5BP1, FBXL17, NPLOC4, CACNA2D2, KLK6, BTBD8, MIR1-1HG, PIM2, SLC16A2, AP3M2, PARD6A, PNPO, ZNF787,
UQCRC2, SELE, LINC00957, BMS1P12, ERC2, SPACA5, INCA1, HCRTR2, CAPN3, LOC780529, TLE5, VSTM1, CIMAP1C, LRRN2, FADS3, GOLGA2P7, EYA2, ASB2, HLA-DPB2, CPA4, MAST3, LILRA3, ARMH1, PDGFB, PCDHGC3,
CDK14, HTR1D, ALAS1, PIP5K1C, DNAJB12, ABTB3, CCNL2, HTR4, PDE7B, GFOD3P, UQCR11, ACP5, LINGO3, LOC285074, CCKBR, LOC728175, GNA12, TNFSF9, RABGGTA, WNT10B, RILPL1, LRRC4C, ANKS1B, INPP1, HLA-DRB4,
SLC29A3, SLC22A15, RGS19, PRH2, FIRRE, LMNTD2, IHH, RPL12, NAGPA, FBXO9, THAP8, SLC33A2, GABRE, TTC36, D2HGDH, TRIM48, TRAPPC4, EDA, CCDC148, ARRDC1, FAM156A, GPI, GABBR2, CHST5, GGA3,
FCRLB, LSMEM2, ACSL6, PLXNA1, DDT, RANGRF, NPFF, NDUFB10, UQCC3, DACH2, NTRK2, GPC5, GUCA1B, NEIL2, ABCG4, EEF1A1, FAM219A, GAREM2, NPY2R, UGT2B7, DPY19L2P3, HMOX2, ELOB, SLC35F4, PTPDC1,
ZBTB34, TMEM101, PPP2R5D, DVL1, HOXA4, TMEM191B, CNTNAP1, AAGAB, LETM2, PPP1R1C, CLPSL2, LBX1-AS1, MRPL14, DNAJC12, ZFYVE21, SLC25A21, CDK19, NOX5, SLC29A2, LMO4, GLYATL1, ALAS2, ALDOC, SBF1P1, HUS1B,
ZNF592, SPINK2, EPB41L1, NIBAN3, GRXCR1, VIPR2, LINC01140, MYH7, MRPS25, NDUFA2, FGF16, TESMIN, TEX19, NDUFB8, MYLK4, ISL1, CKMT1A, SLC5A7, CBLN4, SAMD12, BAIAP3, KRTAP10-12, DMTN, ETFDH, MAP7D2,
CLBA1, STEAP2, NANOS3, NTHL1, CGN, SPDEF, RHBDD3, CPLANE2, GPR153, AJAP1, SNPH, SLC4A3, RNF126, KCNK3, C12orf71, OR6C65, CNRIP1, CMTM4, ATP5MC1P5, TRIM25, THY1, EGLN2, GALNT1, ALK, AHSP,
DENND6B, CATSPERZ, SLC25A34, SCN2A

Low expression (31):
PHF10, GSTCD, FAR1, HOOK3, DOP1B, SKIC3, AREL1, USP48, TEP1, SPAG9, PTBP1, HSD17B2, ZP2, CTAGE10P, HTATSF1, MCMDC2, ADAM7, HERC4, NAB1, STRN, MIR924HG, SLC38A9, E2F3, BLZF1, CPO,
B4GALT1, RBL1, H6PD, SLC25A30, LINC00052, DIAPH2
